keratan sulfate proteoglycan metabolic process
Sus scrofa, Gene Ontology annotations

The chemical reactions and pathways involving keratan sulfate proteoglycans, which consist of a core protein linked to a keratan sulfate glycosaminoglycan. The keratan sulfate chain is composed of the repeating disaccharide unit beta-(1,4)-N-acetyl-D-glucosamine-beta-(1,3)-galactose, both of which can be sulfated.

Identifier: GO:0042339
Synonyms: keratan sulfate metabolism; keratan sulphate metabolic process; keratan sulphate metabolism
Parent terms: is a proteoglycan metabolic process
Child terms with annotated genes: keratan sulfate proteoglycan biosynthetic process (4); keratan sulfate proteoglycan catabolic process (1)
Aspect: biological process
Evidence codes: IBA biological aspect of ancestor

Genes annotated directly (1):
- CHST1 (carbohydrate sulfotransferase 1): involved in, IBA

Further genes annotated to more specific terms (4):
B3GNT7, GLB1, LOC100522551, LOC397380
